glycoside catabolic process
Macaca mulatta, Gene Ontology annotations

The chemical reactions and pathways resulting in the breakdown of glycosides, compounds in which a glycosyl group is substituted into a hydroxyl, thiol or selenol group in another compound.

Identifier: GO:0016139
Synonyms: glycoside breakdown; glycoside catabolism; glycoside degradation; O-glycoside breakdown; O-glycoside catabolic process; O-glycoside catabolism
Parent terms: is a glycoside metabolic process; is a glycosyl compound catabolic process
Aspect: biological process
Evidence codes: IBA biological aspect of ancestor; IEA electronic annotation

Genes annotated directly (5):
- FUCA1 (alpha-L-fucosidase 1): involved in, IBA; IEA
- FUCA2 (alpha-L-fucosidase 2): involved in, IBA; IEA
- GBA2 (glucosylceramidase beta 2): involved in, IEA
- GLA (galactosidase alpha): involved in, IBA
- NAGA (alpha-N-acetylgalactosaminidase): involved in, IBA
